uridylyltransferase activity
Rattus norvegicus, Gene Ontology annotations

Catalysis of the transfer of an uridylyl group to an acceptor.

Identifier: GO:0070569
Synonyms: uridyl transferase activity; uridyltransferase activity
Parent terms: is a nucleotidyltransferase activity
Child terms with annotated genes: UDP-N-acetylglucosamine diphosphorylase activity (2); UDP-glucose:hexose-1-phosphate uridylyltransferase activity (1); RNA uridylyltransferase activity (3); UTP-monosaccharide-1-phosphate uridylyltransferase activity (1); UDP-N-acetylgalactosamine diphosphorylase activity (2)
Aspect: molecular function
Evidence codes: IEA electronic annotation; ISO sequence orthology

Genes annotated directly (2):
- Tut4 (terminal uridylyl transferase 4): enables, ISO
- Tut7 (terminal uridylyl transferase 7): enables, IEA; ISO

Genes annotated directly: enables, IEA (4):
- Uap1 (UDP-N-acetylglucosamine pyrophosphorylase 1)
- Uap1l1 (UDP-N-acetylglucosamine pyrophosphorylase 1 like 1)
- Uap1l2 (UDP-N-acetylglucosamine pyrophosphorylase 1 like 2)
- Ugp2 (UDP-glucose pyrophosphorylase 2)

Further genes annotated to more specific terms (2):
Galt, Tut1
